Relations of Homo sapiens DCAF8L2 in curated interaction databases, through Pathway Commons

DCAF8L2 interacts with ACAD11 (BioGRID) [PMID 33961781]; BARD1 (BioGRID) [PMID 35487060]; BCLAF1 (BioGRID) [PMID 35487060]; CCT6A (BioGRID) [PMID 33961781]; CCT7 (BioGRID) [PMID 33961781]; CUL4A (BioGRID) [PMID 33961781, 35487060]; CUL4B (BioGRID) [PMID 33961781, 35487060]; DDB1 (BioGRID) [PMID 33961781, 35487060]; KCNN4 (BioGRID) [PMID 33961781]; KIF11 (BioGRID) [PMID 35487060]; MICU1 (BioGRID) [PMID 33961781]; MTPAP (BioGRID) [PMID 33961781]; MYBBP1A (BioGRID) [PMID 35487060]; MYO5B (BioGRID) [PMID 33961781]; NOP14 (BioGRID) [PMID 35487060]; NUMA1 (BioGRID) [PMID 35487060]; P3H3 (BioGRID) [PMID 33961781]; POLR3D (BioGRID) [PMID 33961781]; RRP1B (BioGRID) [PMID 35487060]; TBP (BioGRID) [PMID 33961781]; TCP1 (BioGRID) [PMID 33961781]; TRPC4AP (BioGRID) [PMID 33961781]; TSPYL4 (BioGRID) [PMID 33961781]; VASP (IntAct/BioGRID) [PMID 30021884].